sodium channel regulator activity
Rattus norvegicus, Gene Ontology annotations

Binds to and modulates the activity of a sodium channel.

Identifier: GO:0017080
Parent terms: is a ion channel regulator activity
Child terms with annotated genes: sodium channel inhibitor activity (7)
Aspect: molecular function
Evidence codes: IBA biological aspect of ancestor; IDA direct assay; IEA electronic annotation; IMP mutant phenotype; ISO sequence orthology; ISS sequence or structural similarity

Genes annotated directly (18):
- Ank3 (ankyrin 3): enables, IDA (part of positive regulation of sodium ion transport) PMID:15579534; IMP (has input Scn5a; occurs in cardiac muscle cell) PMID:18180363
- Rangrf (RAN guanine nucleotide release factor): enables, IBA; IEA; ISO
- Scn4b (sodium voltage-gated channel beta subunit 4): enables, ISS; IBA; ISO
- Fgf12 (fibroblast growth factor 12): enables, IDA (has input UniProtKB:Q14524) PMID:12401812; IBA
- Tmem168 (transmembrane protein 168): enables, ISS; ISO
- Nos1 (nitric oxide synthase 1): enables, IMP (has input UniProtKB:Q14524) PMID:18591664
- Fxyd4 (FXYD domain-containing ion transport regulator 4): enables, IDA PMID:11483503; IBA
- Fxyd1 (FXYD domain-containing ion transport regulator 1): enables, IBA; ISO
- Fxyd5 (FXYD domain-containing ion transport regulator 5): enables, ISS; IBA; IEA; ISO
- Scn2b (sodium voltage-gated channel beta subunit 2): enables, IDA PMID:22992729; IBA; IEA; ISO
- Fxyd2 (FXYD domain-containing ion transport regulator 2): enables, IBA; IEA; ISO
- Prss30 (protease, serine, 30): enables, IDA PMID:14669991
- Sclt1 (sodium channel and clathrin linker 1): enables, IMP PMID:15797711
- Scn1b (sodium voltage-gated channel beta subunit 1): enables, IDA PMID:17517192; IDA PMID:28012039; ISO
- Gpld1 (glycosylphosphatidylinositol specific phospholipase D1): enables, ISS; ISO
- Snta1 (syntrophin, alpha 1): enables, IBA; IEA; ISO
- Fgf13 (fibroblast growth factor 13): enables, ISS; IBA; IEA; ISO
- Ywhah (tyrosine 3-monooxygenase/tryptophan 5-monooxygenase activation protein, eta): enables, ISS; IEA; ISO

Genes annotated directly: enables, IEA; ISO (4):
Nedd4l Tmprss3 Cav3 Scn3b

Genes annotated directly: enables, ISO (5):
Agt, Glrx, Gpd1l, Prss8, Ptpn3

Genes annotated directly: enables, IBA (5):
Fgf11 Fgf14 Fxyd3 Fxyd6 Fxyd7

Shown not to apply (1):
- Scn1b : enables, ISO

Further genes annotated to more specific terms (4):
Camk2d Commd1 Nedd4 Pcsk9
